COIL (coilin)
Homo sapiens, GTRD 20.06

Method: at least one ChIP-seq meta-cluster of the factor in the promoter, -1000 to +100 bp from the transcription start site

Bound genes (9):
H2AC11, H2BC7, H3C10, H4C11, H2BC5, RNU5E-1, AL137802.2, H4C12, WDR74
